microRNA set: NONHSAG032981
Species: Homo sapiens
Database: miEAA, NPInter precursor

microRNAs (1):
hsa-mir-6766
